hydrogen metabolic process
Escherichia coli K-12, Gene Ontology annotations

The chemical reactions and pathways involving H2 (dihydrogen).

Identifier: GO:1902421
Synonyms: dihydrogen metabolism; H2 metabolism; molecular hydrogen metabolism
Parent terms: is a metabolic process
Aspect: biological process
Evidence codes: IC inferred by curator

Genes annotated directly (3):
- hyaC (hydrogenase 1 cytochrome b subunit): acts upstream of or within, IC PMID:11506918; IC PMID:3516689
- hyaA (hydrogenase 1 small subunit): acts upstream of or within, IC PMID:11506918; IC PMID:3516689
- hyaB (hydrogenase 1 large subunit): acts upstream of or within, IC PMID:11506918; IC PMID:3516689
